Organism: Drosophila melanogaster
Source: Alliance of Genome Resources disease annotations
Evidence codes: IEA electronic annotation

Associated genes (1):
- Mlc2 (Myosin light chain 2): implicated via orthology, IEA based on MYL11 (Hsa)

Disease: distal arthrogryposis type 1C
A distal arthrogryposis type 1 characterized by congenital contractures, scoliosis, and short stature that has material basis in heterozygous or homozygous mutation in the MYLPF gene on chromosome 16p11.2.
Identifier: DOID:0112190
Synonyms: DA1C
Parent terms: is a autosomal genetic disease; is a distal arthrogryposis type 1
